# NCOA2 (nuclear receptor coactivator 2)

Organism: Homo sapiens
Source: ChEA3 tissue library, pancreas
Content: genes co-expressed with the factor in samples of this tissue

Co-expressed genes (300):
PTPN4, ZNF737, MTMR10, RP11-255H23.2, STPG2, RNF19A, ZNF107, ZNF721, FBXL3, CRYBG3, PDE7B, SLAIN1, ZNF708, ZCCHC2, ZNF43, DICER1, ZNF92, WDR17, ZNF208, ZNF727, ICE1, ZNF91, SNX27, EIF4E3, CHD9,
RC3H1, ZNF676, NIFKP6, BRWD3, RP11-432N13.2, PCGF5, OR8B7P, PAN3, PHC3, KLF12, TMEM14EP, RP11-62E14.2, DTWD2, RPL29P33, TEKT3, GCOM1, SLAIN2, RP11-117N2.2, ZNF355P, RP3-399J4.1, KAT2B, ZNF33A, VAV3, EIF4G3, TLR1,
ZFAND4, ZNF805, SETX, ZNF729, MSTN, CSNK1G3, AC007318.5, RP11-340I6.5, CD300A, RP11-160A9.3, DSCR8, NCOA3, RP11-507K12.1, EPS15, ZNF732, TAS1R1, CCSER1, SWT1, KLHL8, RALGPS2, TAOK1, ZNF257, ZNF728, MTND4P26, METTL15,
ZEB2, AC078899.3, HMGN2P28, ST13P18, RAPGEF6, ZNF678, RP11-680E19.1, HSP90B3P, DNM3, PTEN, ELK4, OTULIN, QRSL1P3, DENND4A, ACVR2A, HIGD1AP14, ACTG1P19, LRRC37A15P, CETP, ARHGAP10, ZNF98, RANBP9, TLK1, RCOR3, HMGB3P14,
GPATCH11, EXOC6B, NEK1, JAK2, FGD4, PRDM5, AGTPBP1, FBXW7, EEF1A1P5, SMARCA5, CCDC7, ANKRD17, ZBTB1, RP11-561N12.2, RP6-22P16.1, CDK5RAP2, RP11-345I18.4, ST13P5, RP11-211G3.2, RAB6A, MYCBP2, ADGRE4P, TSPYL1, NUS1P1, ZNF484,
ELF1, CDR1, PCMTD1, CHIC1, STX17, ZNF652, METTL24, DMGDH, PPP4R3A, RP11-432B6.3, AKAP10, ACSM6, ADAM7, VCPIP1, TLK1P1, RGPD4, AC092835.2, MCTP2, TRDMT1, ST13P4, ZNF680P1, RP11-484L7.1, C6orf163, ZNF595, C3orf86P,
IGHVIII-11-1, ARID1B, RP13-346H10.2, ATAD2B, SLC9C1, ZBTB34, KATNAL1, IGHVII-60-1, IGKV1-22, AC005794.1, RP11-463J7.1, IGKV2-38, RP3-509I19.1, FAM13B, ZNF736P1Y, IGKV2-23, RP1-91N13.1, PRKD3, ASAP1, TNIK, BNIP3P8, IGHVIII-5-2, IGKV2OR2-7, IGKV2OR2-7D, CTB-50E14.5,
EFHC2, MTND5P29, RP11-408E5.8, RP5-1021I20.4, PRYP4, RP11-203L2.3, RP11-375D13.1, RP11-379J13.1, OR5J7P, OR5BM1P, RP11-401E14.3, DLGAP5P1, IGHVIII-25-1, ST13P6, RP11-272G22.1, IGHVIII-47-1, RP11-110F24.1, KRTAP19-4, ZNF624, RAB9AP2, XK, ZNF100, IGHVII-65-1, DNAJC19P3, RP11-593P24.4,
AB019438.66, RP11-144A16.5, RPS29P28, RP11-629O4.1, CTD-2561J22.2, RP11-108F14.1, IGKV2-14, RALGAPA1, IGLV3-31, KB-288A10.19, RP11-76H14.5, ELOCP9, RP11-536P16.8, RAB9AP5, RP11-356K22.1, RP11-417P24.1, AE000660.21, AC097463.2, MAPRE2, IGLVI-38, AC108059.1, IGHVII-62-1, RP13-77O11.8, SSX15P, SRMP2,
RBMY1KP, HMGN1P34, LARP1BP3, AC005626.3, RP11-373F14.1, KMT5B, MTND3P24, RP11-380N8.6, KAT6A, RPL5P14, MTND4LP25, RP1-85D24.4, IGHV3-50, LINC03052, IGHV8-51-1, BEND3P2, AC027124.3, RP11-147B8.3, RP11-483E23.5, RP11-536C10.22, USP9YP16, USP9YP23, ZYXP1, USP9YP30, OR9P1P,
RP11-24P24.1, GNG5P1, CCNT2, IGHV3-37, RP11-265D19.8, RP11-21I4.4, RP1-321E8.4, NEXMIF, IGHVII-33-1, RP11-359H18.2, RBBP4P6, RP4-655C5.7, RP11-548K12.11, RP11-485B17.12, KB-1582A10.2, RP6-166C19.22, ELOCP4, RP11-432M8.4, CAMK4, REXO1L11P, CYP3A54P, RP11-148O7.2, RP11-296L20.1, RP11-790L1.3, HSFY6P,
IGHVIII-26-1, REXO1L10P, LL22NC03-24A12.8, ISCUP1, RP11-434J24.3, DEFB130A, IGHVII-49-1, RP11-1236K1.1, ELOCP12, ELOCP6, IGHVII-53-1, RPL18AP17, ZNRF2, RP11-331O9.2, TSPY18P, TSPY19P, RP11-109F19.1, ELOCP14, ELOCP7, NDUFB4P7, ELOCP13, HNRNPCP3, UBN2, VN1R88P, RP13-324D24.1
